microRNA set: TMEM30A
Species: Homo sapiens
Database: miEAA, miRTarBase mature

microRNAs (64):
- hsa-miR-100-5p
- hsa-miR-122b-5p
- hsa-miR-128-3p
- hsa-miR-129-5p
- hsa-miR-130a-3p
- hsa-miR-130b-3p
- hsa-miR-136-5p
- hsa-miR-181a-5p
- hsa-miR-181b-5p
- hsa-miR-181c-5p
- hsa-miR-181d-5p
- hsa-miR-182-3p
- hsa-miR-190a-3p
- hsa-miR-192-5p
- hsa-miR-193a-3p
- hsa-miR-193b-3p
- hsa-miR-215-5p
- hsa-miR-26a-5p
- hsa-miR-26b-5p
- hsa-miR-27a-3p
- hsa-miR-28-3p
- hsa-miR-301a-3p
- hsa-miR-301b-3p
- hsa-miR-302c-3p
- hsa-miR-3126-5p
- hsa-miR-3144-3p
- hsa-miR-3152-3p
- hsa-miR-32-3p
- hsa-miR-3666
- hsa-miR-3713
- hsa-miR-383-5p
- hsa-miR-3936
- hsa-miR-4282
- hsa-miR-4295
- hsa-miR-4473
- hsa-miR-4480
- hsa-miR-454-3p
- hsa-miR-4671-3p
- hsa-miR-4696
- hsa-miR-4735-5p
- hsa-miR-4775
- hsa-miR-4799-5p
- hsa-miR-5011-3p
- hsa-miR-5011-5p
- hsa-miR-512-3p
- hsa-miR-519a-3p
- hsa-miR-519b-3p
- hsa-miR-519c-3p
- hsa-miR-520f-3p
- hsa-miR-548av-3p
- hsa-miR-548g-3p
- hsa-miR-548l
- hsa-miR-548n
- hsa-miR-5694
- hsa-miR-590-3p
- hsa-miR-656-3p
- hsa-miR-6793-3p
- hsa-miR-6873-5p
- hsa-miR-6875-5p
- hsa-miR-7705
- hsa-miR-7845-5p
- hsa-miR-877-5p
- hsa-miR-99a-5p
- hsa-miR-99b-5p
